# DUSP18

Organism: Homo sapiens
Source: Harmonizome dataset Pathway Commons Protein-Protein Interactions
Set type: interacting protein
Association: protein-protein associations from low-throughput or high-throughput protein-protein interaction data
Measurement: association by data aggregation

dual specificity phosphatase 18. Dual-specificity phosphatases (DUSPs) constitute a large heterogeneous subgroup of the type I cysteine-based protein-tyrosine phosphatase superfamily. DUSPs are characterized by their ability to dephosphorylate both tyrosine and serine/threonine residues. They have been implicated as major modulators of critical signaling pathways. DUSP18 contains the consensus DUSP C-terminal catalytic domain but lacks the N-terminal CH2 domain found in the MKP (mitogen-activated protein kinase phosphatase) class of DUSPs (see MIM 600714) (summary by Patterson et al., 2009 [PubMed 19228121]).[supplied by OMIM, Dec 2009] (NCBI Entrez Gene Database, 150290)

Genes (1):
NRF1

Link: http://www.ncbi.nlm.nih.gov/gene/150290
